Set: MP:0003819 increased left ventricle diastolic pressure
Species: Mus musculus
Database: Enrichr library MGI Mammalian Phenotype 2017
Set type: genes associated with a phenotype

Genes (9):
Atp2a2, Dnm1l, Hspb8, Itgb3, Lepr, Ndufs6, Slc8a1, Timp1, Ttn
